# trehalose metabolic process

Organism: Drosophila melanogaster
Source: Gene Ontology annotations
Aspect: biological process
Evidence codes: IEA electronic annotation

The chemical reactions and pathways involving trehalose, a disaccharide that consists of two molecules of glucose and is isomeric with sucrose.

Genes annotated directly (3):
- CG6262 (uncharacterized protein): involved in, IEA
- Tps1 (Trehalose-6-phosphate synthase 1): involved in, IEA
- Treh (Trehalase): involved in, IEA

Further genes annotated to more specific terms (4):
CG5171, CG5177, Pepck1, Pepck2

Identifier: GO:0005991
Synonyms: mycose metabolic process; mycose metabolism; mykose metabolic process; mykose metabolism; trehalose metabolism
Parent terms: is a disaccharide metabolic process
Child terms with annotated genes: trehalose biosynthetic process (5); trehalose catabolic process (1)
